# Charcot-Marie-Tooth disease type 1

Organism: Rattus norvegicus
Source: Rat Genome Database disease ontology annotations
Evidence codes: ISO sequence orthology

A Charcot-Marie-Tooth disease characterized by demyelination of the peripheral nerve axons.

Genes annotated directly (8):
- Sh3tc2 (SH3 domain and tetratricopeptide repeats 2): ISO from ClinVar PMID:16199547
- Trpv4 (transient receptor potential cation channel, subfamily V, member 4): ISO from ClinVar PMID:28492532
- Mpz (myelin protein zero): ISO from ClinVar PMID:10071056
- Pmp22 (peripheral myelin protein 22): ISO from ClinVar PMID:10078969
- Egr2 (early growth response 2): ISO from ClinVar PMID:10371530
- Gdap1 (ganglioside-induced differentiation-associated-protein 1): ISO from ClinVar PMID:28492532
- Dync1h1 (dynein cytoplasmic 1 heavy chain 1): ISO from ClinVar PMID:25741868
- Prx (periaxin): ISO from ClinVar PMID:15197604

Genes annotated directly: ISO from ClinVar (8):
Fig4, Nefl, Lrsam1, Litaf, Mfn2, Kif1b, Aars1, Morc2

Further genes annotated to more specific terms (6):
Fbln5, Itpr3, mt-Atp6, Nrg1, Pmp2, Polr3b

Identifier: DOID:0050538
Synonyms: Charcot Marie Tooth disease, type I; Charcot Marie Tooth, type 1; hereditary motor and sensory neuropathy type 1; hereditary type I motor and sensory neuropathy; HMN distal type I; HMSN1
Parent terms: is a Charcot-Marie-Tooth disease
Child terms with annotated genes: Charcot-Marie-tooth disease type 1H (1); Charcot-Marie-tooth disease type 1I (1); Charcot-Marie-tooth disease type 1J (1); Charcot-Marie-Tooth disease type 1A (3); Charcot-Marie-Tooth disease type 1F (1); Charcot-Marie-Tooth disease type 1D (1); Charcot-Marie-Tooth disease type 1C (1); Charcot-Marie-Tooth disease type 1B (2); Charcot-Marie-Tooth disease type 1E (2); Charcot-Marie-Tooth disease type 1G (1)
